GO term: GMP metabolic process
Species: Gallus gallus
Database: Gene Ontology annotations
Description: The chemical reactions and pathways involving GMP, guanosine monophosphate.
Identifier: GO:0046037
Synonyms: GMP metabolism
Parent terms: is a purine ribonucleotide metabolic process; is a purine ribonucleoside monophosphate metabolic process
Child terms with annotated genes: GMP biosynthetic process (11); GMP catabolic process (2)
Aspect: biological process
Evidence codes: IBA biological aspect of ancestor; IDA direct assay; IEA electronic annotation

Genes annotated directly (2):
- A0A8V1ACL2: involved in, IEA
- NT5C2 (5'-nucleotidase, cytosolic II): involved in, IDA PMID:6060459; IBA

Further genes annotated to more specific terms (13):
ADA, ADK, ADSL, AMPD1, APRT, ATIC, GART, GMPS, HPRT1, IMPDH2, LOC769866, NT5M, PPAT
